calcium-dependent protein serine/threonine phosphatase regulator activity
Schizosaccharomyces pombe, Gene Ontology annotations

Binds to and modulates of the activity of the enzyme calcium-dependent protein serine/threonine phosphatase.

Identifier: GO:0008597
Parent terms: is a protein phosphatase regulator activity
Aspect: molecular function
Evidence codes: IBA biological aspect of ancestor

Genes annotated directly (2):
- cnb1 (calcineurin regulatory subunit B): enables, IBA
- rcn1 (calcipressin): enables, IBA
